Organism: Homo sapiens
Source: Harmonizome dataset Heiser et al., PNAS, 2011 Cell Line Gene Expression Profiles (part 2 of 2)
Set type: cell line
Association: gene-cell line associations by differential expression of gene across cell lines
Measurement: gene expression by microarray

High expression, continued:
CDAN1, RBM18, ZNF527, TDRD6, ZMYM2, NIPSNAP2, STRN, NR5A2, ZNF33B, EIF4G3, RAPGEF2, ZNF658B, VWF, XKR6, SLC35E2A, NPBWR2, KRTAP4-3, OR10H2, HASPIN, KRTAP13-4, DMRTA1, ATP6V0E1, GINS3, PLEKHA7, TRAIP,
TCEA2, RPTN, SH2D5, OR2T11, PPP1R12C, DDX18, HDHD3, PDCD7, TBK1, TMEM160, IGLV9-49, MRPL33, LIMCH1, C1QA, HSD17B11, PRSS27, OR52N5, SNX4, IGLV3-22, GABARAP, KCNN2, POGLUT3, LIPK, PAX7, ZNF777,
YBX1, PPM1B, TMOD1, COQ2, ZFHX3, FXR2, RRM1, RAB28, SAMD4B, OR2T3, WDR70, XRCC6, TOM1L2, MTIF3, KRT79, STAR, PRMT1, PAFAH1B1, FAT3, BTBD10, GAS7, MT1M, NCOA7, HES2, RHEBL1,
ZNF599, PNMA6A, MSI2, PBX2, LIN52, MLLT1, BRD4, NCAPD3, HSFY1, CTCF, NKAP, POM121L2, INHBA, DAZL, ZNF510, TRBV5-6, ZNF621, UHRF1, HACD3, PBX3, RSF1, COL15A1, PTPN11, FEZ2, TNFRSF12A,
MAD1L1, DEFT1P, PSMB7, ARC, ADAM33, MT1A, CAMSAP1, MUC8, SETD5, SOHLH2, WDR81, UPK2, JSRP1, SRP72, CASP3, BLOC1S3, CAP1, CGB1, AGPAT2, FAM25A, DNM1L, KIF26B, ZXDB, IL17C, NKX2-8,
TP53RK, WDR43, AMOTL2, OR1F1, EIF4A2, HCN2, KRTAP5-5, CD300E, TRIP13, AIFM1, ODF4, RAD18, HDLBP, CDS1, ATP6V1A, ACTN3, RPL29, ZNF18, PHTF1, MYH6, FUNDC2, KRTAP4-2, GCLM, SCML4, GIPC1,
PSMB4, BAIAP2L1, THAP10, TH, SUMO3, ABHD6, NMRAL1, PPP1R7, ZNRF1, ZNF774, TMEM18, CDK2AP2, RPS6KL1, NAP1L6P, HS6ST1, RHOF, CFAP100, LAMA5, PJVK, MORN1, CC2D1A, MRTFA, ANKRD27, SIRPG, ICAM1,
AARS1, C9, SSX3, CSF1R, SLC16A8, TMEM26, FAM131C, HOXA4, ANAPC4, LSP1, ST7, U2AF1L4, ADAMTSL5, TRUB2, KISS1R, ACTC1, HACD2, ABCG2, SLCO4A1, HEPHL1, IFNA1, COX7C, ASPM, PACSIN1, AMELX,
OR2K2, ACTG2, RNH1, NPM2, ZNF738, RASGRF2, GPR22, OR4K5, OTX2, ZNF616, OR3A3, PFN4, TIGD7, ZNF334, PGAM4, PLEKHM2, ZNF223, CEP126, ZNF438, MTX1, PRPSAP2, ACBD5, HNRNPC, S100A7P3, RBM44,
TMPRSS4, TSPAN2, CAND2, VAV1, AK2, FOLR3, ENDOG, EIF5A2, NUAK1, LAMP2, ADAMTS16, CHAF1A, CRIPTO, MT1G, HUNK, WIZ, VTI1B, SIGLEC10, ZIK1, PMPCA, DLEU1, BMPR2, NKAPL, MRPS24, EIF4H,
ZNF787, DDX41, SULT1A2, KRT3, CRB2, PRND, SRC, COX6B1, RPL27A, HDAC10, RPL35, IPO9, ZNF500, PARP16, REV1, B3GALNT2, TSLIG3B, RAN, APOA1, SRP9, HERC2, FZD2, PFDN4, FUT7, EMX1,
CEP57, ZIC5, CTAGE6, DTX3L, PRAMEF14, SEPTIN10, IGLV3-27, ZNF185, SAMD11, OR2T35, MRPS11, ROCK2, ZFP28, P2RY8, NOX5, ATXN2L, TTC31, SYNCRIP, TRAF2, AGPS, PITPNA, PGGHG, MATR3, EIF4G2, RPS2,
HSF1, SNAPC4, NODAL, LRCH1, PPP2R3B, DDX59, RUSC2, GK5, GOPC, IFITM2, OR5P2, PTPN21, BCL11B, SH3BGR, GABARAPL2, STK32A, SPC24, IFNAR1, ATP5PF, SHC2, PRKD2, RXRA, NR6A1, DEFB112, PTF1A,
FNDC3B, RNPC3, MAGEB5, PARN, ARHGEF16, PUSL1, MCM2, USP39, SHQ1, THSD7B, ANKRD28, ATP10B, TRGV11, SELL, PLEKHM1, ZNF699, PAIP2B, CHST14, PREP, TMEM14B, DOK7, ZNF253, AHSA2P, SLFNL1, PARG,
TNFRSF21, DYRK1A, TRIP10, OR1I1, WBP1, COL13A1, ALDH1A3, SMC4, NEUROD1, MKRN3, CLK2P1, NDUFA13, UBQLN4, PPP4R3B, HIC2, OR2H2, POFUT2, ADH1A, TNFRSF13C, SEC14L4, SFXN1, B3GNT3, KRTAP21-1, ZNF57, TRIM64,
SRPX2, ITSN2, CDC73, TAF4, FH, MED29, DEFB110, QPRT, DARS1, AFDN, BMI1, KRTAP10-3, ADRM1, IFT52, SYN3, DEFB125, ARSI, GPX1, UBE3C, PSMA1, GPR3, LMO1, CENPL, ZNF561, SH2D6,
FNDC3A, TSC1, AIM2, PF4V1, DEFB115, IRX2, MAD2L1BP, VPS35, COX7A2, FAM43B, WDR48, RBL1, PRELID1, IGSF3, SLMAP, ANKRD36, MIXL1, TBC1D9B, PMS2, RPS9, OSTF1, EMG1, RANBP1, H1-10, ZNF805,
GLS, ISL2, PSKH1, FCSK, GPR32, INCENP, H2BC26, EXOSC2, STRN4, NSUN6, KLHDC4, MITF, SGO1, APOBEC3C, H1-1, ETAA1, PSMD5, BIN2, FRMPD4, SULT6B1, TM4SF19, KPRP, POU6F2, PDE4DIP, ZNF700,
ATF5, NRBF2, SNAP91, MRPL54, PXDNL, SHCBP1, KCNS3, DENND2A, CALHM4, NR2F1, INSC, TBC1D3B, OR56A1, CAST, LAT2, GTF2IRD1, LRBA, THOC3, PABPC1, SNRPA1, COX4I1, MGLL, IGKV4-1, CLIP1, CMTM4,
IGF2BP1, ADAMTS7, ZNF260, CNTROB, ITGB1, OR1K1, XAGE2, DBF4, EXOC6B, MINK1, PDLIM2, GJC1, OR5D3, COPS2, NOL10, PKIG, IKZF2, KCNQ1DN, AIPL1, H2BC11, ZZZ3, UBAP1, TOMM34, HOMER1, LIPM,
PSMD6, MUC6, CYP8B1, SNW1, LRRC30, SNRPE, MSTO1, FCRL2, G6PD, SLC71A2, PRH1, GRM6, SEMA5A, ITCH, CCNYL2, LSM14A, ZWILCH, ZNF598, ZBTB9, ATG9B, AATF, TKT, RBSN, CYS1, SF3B4,
GPRIN2, UPK3B, ZNF695, ZNF557, PHACTR1, CCR8, ZNF585A, NCOR1, RCAN1, GAGE13, CEMIP2, FZD9, ZNF547, EEFSEC, ZNF492, HAX1, PLEKHG3, GPR158, MRPL30, SLC22A20P, TMEM181, TNFRSF8, GDAP1L1, EPB41L2, SMPX,
SMCHD1, XYLT1, MNS1, DYNLL1, XPO4, POU6F1, BATF, SINHCAF, PTCHD3, GPR107, WWOX, CCNDBP1, PITX1, RPLP2, KIR3DX1, SIRT2, ZC3H13, MAPK14, DEFB116, NOXA1, RPS26, SEC16A, SPEF1, ARID3C, ANLN,
LY86, RAP1B, OR6N2, PARP9, ARSB, GABRA5, PEF1, TRIOBP, AVEN, ZNF2, MAP3K10, SNX24, OR2M3, CFDP1, UBA52, MYO1E, ZBTB11, SLC7A4, HIGD1A, ACSS2, DDX47, TMSB4Y, OR2L8, FAM120AOS, RALBP1,
RRAS2, CNP, OR5D16, RPL18A, B4GALT7, UPF1, TBC1D3P2, NEURL2, ZDHHC12, CNOT4, FGF3, AP4E1, ALDH3A2, SIX5, ORM2, WDR3, XIRP2, TMEM185A, OR10H4, GPRIN1, IL1R2, LACRT, STK4, DRD5P1, PURB,
USP20, NUP155, AHCYL1, OR5AU1, S100A10, TNPO1, SPANXN5, EEF1A2, SIPA1L3, CSE1L, ZFP30, TNFRSF6B, MARCKS, DSN1, COL11A1, LATS2, CD27, SH3GL1, ROPN1, BUD13, PITPNM2, OSCAR, H2BC18, FTHL17, BMP8B,
YPEL5, CD59, NCBP1, ZNF404, ERP29, COL23A1, IMP3, COL4A4, PTAFR, NR1I3, MAPK6, NKX2-2, RAB5A, HOXD9, PDLIM7, AGBL3, INA, EFHB, ST8SIA3, PCNX3, CRYBB2, SFMBT1, PIP5K1A, DPF1, CKMT1B,
RABL2A, ATP11A, CCDC85A, NUP205, BUB1, SCAND1, OR4A15, VAPA, LIMS1, TMEM183A, ZNF789, MXRA5, TPT1, EXTL1, AQP9, TFB2M, H1-2, IDS, GRIPAP1, ATP1B3, NSD2, LOH12CR2, CUL1, CCDC33, PTGES3,
NOP53, ELL2, SIRAL1, CHCHD3, SMG5, OSBPL2, LIPE, SSX2IP, MARS2, CSTF1, CBL, UBE2D4, CCL25, GGT6, YY1AP1, COL18A1, CDK7, SNRPB2, MET, TPSD1, APOC2, RPL24, FOXK1, ECE1, GNB5,
FCF1, CATSPER2, SOX18, PSMC1, LRRTM3, PRSS22, MED6, XTBD1, EML4, ZNF763, LRRC23, RNF217, TEX10, DRC4, PTS, GRIP1, ABCF2, TBL1XR1, ZC3H12C, ASB6, LENG1, SYT2, LARP7, ZNF449, GPHRB,
ASTL, ZDHHC23, STRA8, BTBD1, GATA2, TMPO, KRT8, ZNF232, SIX6, FAM90A1, AFG2B, POM121, ZNF791, RLN3, RASL12, EVC, CHAF1B, ASGR1, OR5H2, RAB8A, MIER2, H2AC8, TMEM171, VCX, NOSIP,
LILRA5, FBXL14, SLC16A13, CPEB4, SUSD5, TXNRD3, KLHL14, PAPOLG, SUB1, TTLL10, PLK4, RACGAP1, ZNF559, ZNF585B, LIFR, NOVA2, PRP4K, EEF2, NUB1, HSPH1, PIGY, PIK3CB, ARID3A, ENOX2, FOXRED1,
CCNA2, HIPK3, CDY1B, HERC4, PGRMC1, COPE, POLR1D, TMEM138, MVD, RAI1, SFRP2, GABRA3, DEFB126, GZMH, CENPO, NR2F6, USP28, PHF5A, PAN3, SS18L1, PDPK1, TAX1BP1, CST4, TMEM145, H2BC14,
RGS7BP, LCE1A, LGI4, SPINK9, AKNA, SUPT7L, CDCA8, LELP1, RBPJ, HSP90B2P, PARP12, BCLAF1, RUNDC1, CWC15, BACE2, VPS13C, ACAT2, ORM1, OR2G6, EPS8L2, SNX1, MPPE1, PPIH, GAN, LIME1,
HEATR5B, KCND1, RFC4, NEFH, OXCT1, EIF2AK2, PLEKHA2, MRPL50, ANAPC10, PADI4, PSMD13, TEX28P1, YME1L1, TRIP4, KLF8, EPHB6, ALDH8A1, EDEM1, FGF11, BCAP29, GATA4, UHMK1, PTPN3, CCR6, OR13C5,
SENP5, SRGN, COXFA4L2, PRRG1, CFI, TSGA10IP, YIPF4, DNAJC10, SH3BP5L, C4A, SPG21, ZCCHC14, SSX2, CYP3A4, CST1, CCL3, RASGRP2, ZNF224, MRPL49, GSX2, KHSRP, METTL6, ZFP3, AFMID, WWC1,
ZNF415, PSMA7, TUBA1C, STX3, ZNF101, ZNRF2, ADPGK, ZNF121, USP47, ADPRH, ARIH1, RAMP3, FEV, RABL2B, DPM1, TMEM95, KRTAP1-5, COLEC11, PSME2, KIF2C, CHERP, CD274, HNF4A, GTF2B, AOC2,
CENPH, IAH1, SLC25A34, BID, HERC2P2, NUP214, ZDHHC18, HOXA7, CLIC5, FAM106A, GTF2I, SIPA1, WAS, ZMYND8, EVPL, DIPK1A, FHOD3, HBG2, FGD4, KCNQ1, PIK3CA, DBNDD2, GPD2, FOXE3, BMP6,
EFNA2, AURKC, MAD2L2, FAM135B, GFRA3, ALG2, CRLF1, ZNF273, TREML4, ZNF692, ZNF749, PLS1, SMAD3, ZNF793, CDY1, SF3A3, USP34, PCDHA7, RAI14, GDF7, TEX15, NFYB, ARL13A, ICMT, CHD2,
SLC6A17, XG, TCP1, KRTAP19-2, DMPK, OR52N1, ENO1, LORICRIN, CD300C, KRT34, HOXA13, DAG1, NEIL3, TMEM144, ZNF461, RIT1, CCT4, CNN2, GCHFR, H3-3A, SURF1, SEC13, FRMPD3, WNT7B, PRRG4,
ZNF35, PCDH11X, ODAM, WNT3, CSNK2A2, LHFPL4, NFS1, ZNF391, CDC27, ZNF558, BIRC6, RAB40A, DNAH12, RNF113A, H2AC25, USP22, MRGPRX1, RANBP6, PPM1H, ATG7, NWD1, TRIM5, TBC1D3C, HOXB13, LIPT1,
WNT9A, GH2, ING3, LRRC18, FAM3C, HYLS1, SPRR2B, ZMAT3, CCNL1, H2AC13, ZFHX2, NCK2, SYT8, MRPS9, ZNF367, TFDP1, SCGB3A1, SELENOW, CEPT1, EPB41L1, RPL36, RPSA, OR11G2, GCN1, ADCK2,
ARPC1A, TMEM87B, DHX35, CENPM, TTC21B, SDCBP2, AKR7A2, NF2, CSF3, XCL1, GRM2, EEF1B2, ZNF45, ZNF205, CARS1, MRTO4, CYP26B1, IGFBP1, CLCN2, PPP2R1A, IGFL3, PCLAF, PA2G4, ABTB1, FIGNL1,
AMN, SPATA2L, CAPN2, ANKS1A, PSMC6, AKR7A3, ZNF548, COPS8, R3HCC1, SGO2, ME1, AMIGO3, RSPH1, PNCK, CHID1, CNOT1, PDIA2, SYNJ1, TJP1, ZNF653, NKX2-3, CD1B, THUMPD2, PURA, OXTR,
ARHGEF19, NIT2, POMZP3, OR4C6, VPS11, MS4A3, LIPN, MRPL28, IRF5, CLK2, CRYBA4, INTS7, TMED4, SERBP1, TMCC2, COL4A5, RRAD, SLC10A3, WDR77, TJP2, CYP3A7, ZNF783, ZNF208, CREG2, COL5A1,
CCDC9, SSBP1, EWSR1, USPL1, RNF13, SAMD1, PI16, PSG9, CD300LB, MSX2, GUCA2B, TAS2R38, AP3S2, ARL6, HYOU1, TIMM50, BCR, PLEKHB2, HMBS, FRYL, MGAT1, TOPORS, APBA3, NKX6-1, PDE2A,
FNDC1, ACTA1, UGP2, KPNA2, MAP7D3, MLYCD, SH3BGRL3, THAP9, SUPT5H, KIF21B, RASSF8, TAGLN2, CNR1, KCNN4, LEF1, GOLPH3, TBX15, TSPAN32, PDIA3, METTL4, CSHL1, FCN3, HP1BP3, SAMD10, AFG1L,
HMGB3, EHBP1L1, CSK, KREMEN2, IRF2BP2, PACS2, MNT, DNAJC9, TTC4, NMI, NLGN4Y, CRTC3, ZNF713, ARRDC2, CYP2W1, RUNX2, MRPL15, CALCB, MAP4K1, TMEM127, SDHC, FGR, RNF25, TEAD4, KLHL7,
KIF15, TINAGL1, GALE, COQ3, FZD7, CYCS, SOBP, TOMM70, TBC1D1, ALDOB, WIPF2, HGFAC, MEIS3, NR0B2, FGD6, NME6, LIPJ, DEK, NAV2, YAP1, THAP12, EIF4G1, TFR2, GCC1, UNC119B,
RTL8B, SNUPN, PMS1, FCGR2B, RARG, RAET1G, LRRC56, FBXO5, CPAP, HSPA14, TMIGD2, PGAM2, NMBR, ADAMTS20, PHC1, PHF10, RAB17, SOX1, LIMS2, CDV3, PPAT, NME2P1, ZNF649, TMCC1, MED4,
NRP1, MST1R, IGHA2, SMS, SPIN2B, PTPN9, DBI, FOXJ2, REL, VBP1, MDH1, SLC16A4, PRDM16, AADACL3, DRG1, TIGD5, ACTN4, MEIG1, AQR, HEBP2, ZYX, DUSP14, BICD2, TMEM139, RPS8,
ITGA3, SLC4A3, ZFP1, TOR1B, CLIC4, CDKN3, LY6H, LMAN2L, DRC8, DOHH, ZER1, PLK1, SPINK4, PJA1, DENND2C, BTC, PSMA2, CCDC144A, CTSZ, AKR1C4, UBE2J2, SOX13, RHBDL2, ZSCAN29, ARL4C,
CCNF, SSX7, IGF2BP2, STK3, ZDHHC3, CENPF, CLDN6, WTAP, GLOD4, STMN2, CDH22, EDC3, MDFIC, C8B, YWHAZ, XCR1, KIF4B, TMOD3, CDKL4, MYOZ1, WASF1, NAB2, NLRC3, MARCO, SSX4,
CDC42EP3, SIGLEC6, TMPRSS13, HTR3B, CENPB, STIL, VPS50, ZNF426, SMYD3, MRPS7, NXPH4, MOGAT2, ASS1, HSD17B7, HOXA3, CDRT4, CPLX2, SOX10, VDAC1, UQCRFS1, COASY, CCT7, TRIM62, DEFA6, DERL2,
PSMB3, RFC3, MRPL32, NEDD8, TBC1D24, DTX4, TPM3, NGLY1, OLIG1, CCDC144BP, BANF1, SLC39A1, NCAPD2, SPIC, GTPBP3, SLC35E1, NDUFA1, RBX1, DENND1A, TUBA4A, MRGPRX2, CSF2RB, TUBGCP4, SOX3, E2F1,
GARRE1, PSMD14, CDH3, MYL6, OCM, MTMR14, SLC45A3, VAPB, NBR2, ANAPC13, MRPL51, GUCA1A, RPS11, CHIA, SHBG, PFKFB2, PRKAR2B, TMEM50A, XRCC3, RBM38, UBL5, SMPD3, TSSK2, CEP76, CHRNA10,
EFNA4, GAL3ST3, ZNF554, WDR1, MATN4, MAP2K5, ARL5B, MTHFD1, ANKFY1, PPP1R13L, APOBEC3A, MRPL2, LIN7B, SLC39A14, PRKCD, SIGLEC1, ARPC2, CDKN1C, CCDC97, ZNF345, H2AC21, LY6G5B, GATAD2A, RTL3, XRCC2,
ARL16, SLC9A8, EN1, PAGE3, ZNF562, PDAP1, SUMO2, RPA3, OSMR, MRPS26, PROM2, SYK, KRT7, DMKN, ZBTB38, FXYD5, NEK4, NUAK2, MYH10, GABRE, SLC7A7, RPS21, ZNF676, ADNP, IGLV5-37,
ZNF85, SFI1, R3HDML, MCM8, OXSR1, BMP1, ATP13A3, PKMYT1, RBM42, PTK6, CBR1, PHF20, ZNF221, DNAJB14, HCN3, FAM27C, PPP1R14B, STX8, CD44, ZNF75A, MBP, GOLT1A, SNRPA, POLRMT, TAF1L,
GTF3C4, ITM2C, OR2V2, PTAR1, TMEM51, DSPP, UCHL3, CCDC138, CDC20, OR4A5, SLC35H1, PAGE1, KRTAP6-2, FGF10, GFM1, MMP15, MPHOSPH9, MXD3, STK25, RGN, NEK6, HOOK2, RNF169, TLNRD1, RPP40,
GNE, URB1, RABGAP1, CTNNAL1, TP53, EEF1A1, GDF2, PCSK1N, ACOT4, BRI3, ABI1, PAK4, MGST1, UBAC1, VPS54, MAP7D1, DIPK1B, FASLG, FMO6P, SORL1, MAPK13, DGCR6L, GRWD1, BTF3L4, BICDL1,
SMYD2, GNG12, DDX10, RUVBL1, SEPTIN2, ACBD7, FABP1, SLC37A1, SLC16A1, EPN2, SUDS3, VRK3, LRFN3, GCNT2, TIMM23, CREBZF, SLC44A3, TAX1BP3, DTNB, SYTL2, JMJD4, RPL27

Low expression (866):
BBS5 CHUK DHRS7B ALDH7A1 NT5DC2 PLD3 UNC119 TSPAN3 IKZF5 SCARB1 RNASEH2B OR51A7 TM9SF3 PPP1R12A PYGB CUTC P4HA2 IL17A RRAS TRAF5 ALDH18A1 MARCHF5 XPNPEP3 LRRC17 SH2B1
OR10Q1 IFT38 YIF1A ENTPD7 ULK2 ATXN10 PDCD11 NRSN2 BPHL PPP3CB OR6A2 SCCPDH HSPB7 SLC39A6 WDR72 TRAM1L1 ZDHHC13 DERL1 HTR1F ZDHHC16 MMAA ZDHHC17 OR8D1 CDKL5 UTS2
F5 ZC3H10 OR11H4 IDE STARD6 PDCD4 TCTN3 OR2A25 DOCK1 ZIM3 MRPL43 SHOC2 TLCD5 SLC4A4 UROS RHBDD1 ANKRD46 ZNF76 NSMCE4A LDB1 PFKM TUBGCP2 BTRC POLI FAM234A
PSTPIP2 ENTPD6 DBN1 GHSR CD320 NDST1 RAG2 DNAI7 TLR2 COX15 GNB4 GSTA4 CBX5 OR5D13 OR4D5 PROKR2 ENTPD5 WDR7 CLEC4E FKBP7 WAPL SQLE ABCA9 ADCY9 ESD
DAOA FBH1 STOM ZC3HAV1L ATE1 LY96 ZNF337 TAS2R10 BTAF1 ZNF154 PDZRN4 CIRBP GARNL3 TRIM35 BLMH HTN3 XKR3 EXOSC1 SEC23IP THNSL1 BBS10 DNAJC18 SEPTIN11 RFX3 SERINC5
GPR18 INTS9 OR8J3 SKAP1 POLG2 TRIM69 BLVRA KRR1 DNAJC15 ZNF333 AADAT CST9 PPP2R2D ZFYVE27 EVL STBD1 TNFSF13B AGR3 MMS19 DCLRE1A EVI2A DECR1 MTMR1 NSUN3 SLC5A7
SUFU COG5 METTL3 FADS2 NDRG1 ABHD14A SLCO3A1 FAM76A SPNS1 ACTR1A INPP5F TBC1D16 CHMP2A ROBO1 CA1 SFXN2 ZDHHC6 ASB4 SPZ1 RRP12 PRSS35 IGSF10 ACACA CFHR5 PRRX1
CDKL3 GRK3 ACAD10 DHX32 BAG3 BUB3 ATP2B1 POSTN OR13H1 TRPS1 ZHX1 CCR7 NPY1R CAPS2 POMT1 OR4L1 FANK1 DUSP22 TRAK1 LRRC41 IDI1 TACC2 GP1BA CPEB3 OR52M1
PLA2R1 COX4I2 RGS22 LRRC34 LRP2BP CFAP53 TBL1X GRB14 ZNF586 ADGRL4 B3GALNT1 CRNKL1 FBXO36 SPART PRTFDC1 NLK TGIF2 GINS1 DDIT4 MSH4 ALX1 ZFP42 OXA1L MTSS1 CTSB
OR8K1 SLC30A10 OR4E2 PDZD8 WASHC5 ACO2 FILIP1 PPRC1 OR8B4 PSD3 BBS12 OR4D6 CEP290 GADL1 RDH11 GPD1L ZCCHC12 BMPR1B GBF1 SERPINI1 HAO1 P2RY10 PMCH NXF1 ST3GAL3
ZMYND11 THRA PCCA RALYL RNF139 AADACL2 CPNE3 CACNB1 TANK RBKS HPS6 CHRNA9 CD5L KRTAP6-1 CWF19L1 GPR63 NACA2 NRBP2 OPN1SW ZRANB1 ABRA OLFM3 TAS2R4 FCHSD1 BTG1
MAP2 PDC NDUFS4 MXI1 KCND2 SLC25A13 SLC2A13 PAPSS2 PIGO ZNF521 PXT1 KCNJ3 RNF152 KLHDC1 PTPN13 NQO2 SFXN4 GDI2 GPR82 TPPP2 ECHDC1 OR1J1 TIAL1 SNU13 OR5D14
FBXW9 PIM2 RAB11FIP2 RXYLT1 OR10A5 NDUFV1 ABCC1 SLC39A12 HEATR6 SPTLC2 OR52D1 OPRPN PLA2G2A PLEKHA5 FUBP1 GLA OR6C2 CSNK1D SGMS1 CAPN3 KREMEN1 HSD17B4 PTH APC CLEC1B
MUC7 CHST5 ADH7 IMPACT DNAJB7 KCNIP4 CYP2U1 CTSS NAP1L3 POFUT3 SPATA17 POLL DSC1 CCDC117 CA12 SIL1 PCDH9 GRIK2 SEC31A DIXDC1 NPC1 CORO1A GTPBP4 SPACA1 SMNDC1
UPRT NXPH3 TMEM161A SLC13A1 USP44 EIF3A SESN3 GRIA3 ADH4 ABCD4 OR7A10 DDX42 RBCK1 NPFF APBB2 ARV1 SCN2A GOT1 HTR2C B3GALT2 SORD ZNF606 IQCK IRS1 CLEC2B
PPEF1 OGN ATAD1 EFEMP1 ARSJ CRYZ HTR2B KCNE2 LDLRAD3 GSTZ1 ABLIM1 DRC2 ALG12 OGA SLC26A7 FBXO6 MTG1 SYPL1 RIPK1 CA13 ATP6V0B CNIH3 MEGF10 AK7 ORAI2
ARL15 MYOT PFN2 RASL11B PKD1L3 CKAP4 CUEDC2 CACNA2D1 MDH2 PRKAG1 LGI3 ADH6 MYO1H TAS2R40 ENPP4 CDH19 PPP2R5B FAM120B SEL1L GPAM IL12A GPR83 DYM SLC36A1 CSF1
AMN1 SH2D1B USO1 GALNT13 RAPGEF4 C1QTNF1 SFRP4 OR6C1 LUC7L TRHDE SRI CGA LANCL1 SCIN PDLIM3 SLK RBBP9 PCDHB7 ANGPTL1 MOCS2 LPXN BCDIN3D HTR1A NRG4 ELP2
STAU2 LIPI RBP2 MDGA2 ST6GALNAC6 INPP5A EPHX2 PWP1 POLR1H PDE4B ZNF214 GAA SERPINI2 CDADC1 USH2A ELOVL5 TMCO6 ARF6 ZNF236 FNDC5 TCF7L1 ZNF395 ADAMTS1 SEPTIN4 LRRIQ1
ADAM28 GSTM3 KLHDC8B ABCB7 CPE NEB EML1 OR5AC2 SIX1 SAMSN1 SLC6A15 DENND3 DCAKD ARHGAP1 ERN1 NADSYN1 GPX3 DNAH8 ZNF397 CLTCL1 ASCL4 PHLDB3 MKKS KCNJ1 MARF1
UBE2V2 ACTR10 MINPP1 NEU3 OR8D4 CYP4X1 GML LRRC9 EXOC2 KIN NICN1 POLM ZKSCAN1 ZFHX4 ACADS GALNT1 SALL2 CPD RFX5 MARK1 TMEM74 ASB13 OR5AN1 DNAH7 HNF4G
MARK3 ASB17 ACOX3 AXIN1 SLC35A1 F13B CPT2 G0S2 ORAI3 B3GNT7 SCD MCOLN2 TDP1 TTLL1 MID1IP1 OAS2 DYDC1 STXBP4 ALDH1A1 PKHD1L1 SLC12A7 SGCB TNFSF8 S100G ITGB1BP2
CD33 TMTC3 ELMOD1 ANGPT2 HNMT SLC16A12 THOC6 TMEM132A TMEM94 PAPSS1 GMPR2 FHIT ZNF491 TMOD4 STK31 CAMTA2 LY75 OR51B6 ZNF776 KRTAP20-1 GPR143 ARL3 VEGFC TOR2A GPM6B
RXFP1 RHOBTB1 H2BC3 RSAD1 PTGDR FUT2 RAB27B SCGB2A2 PLA2G7 NLN CST3 RABAC1 ISG20 CST5 SLC20A2 TNKS2 FGFR1 PRSS12 SLC25A28 TXNL1 KIF2A OR6Q1 ALG14 SCARA3 SRR
EGR2 DNAAF11 LTA4H CASP7 RXFP2 NSMCE2 KRTCAP3 OR13F1 EPM2AIP1 RGS12 FRY WDR89 MMP16 KLHL4 MMP12 CFHR3 SLFN5 XRRA1 DEFA4 NTS PDZD2 TRPC6 VIRMA NEUROD6 EFHC1
KIT PLCB1 SLC17A1 CTDP1 OR4N2 THBS4 MYOZ2 PLEKHH2 SLC2A9 NOX4 ADAM19 NHLRC1 SI HDX PIK3C3 TGFB3 P4HA1 RAB4A FAM133A DMTF1 TRIM28 CALCR HRH4 B4GALNT3 OR51E2
BFSP1 FOXP2 SPRYD3 CRELD2 TMEM109 GPBP1 SERPINB13 ACSS1 LRRCC1 SHPRH CBY1 CGNL1 PAOX SH3GL3 IL2 FMO4 MON2 MCAT TMEFF2 MACROD1 RNF122 CADM1 PRKCQ RPS6KA6 JAM2
KLRG2 PPIF ARSG CTTN DOCK8 SMC1B SLC39A9 PIK3C2G CA8 TPCN2 EPDR1 NHLRC2 KIF9 HAPLN1 ZNF250 AADAC APBB1IP HHEX PTX3 PDE8B SPINK5 RECK IFI44L EIF3H IPO13
DGAT2L6 BMP3 RHOXF1 PHYHIPL SGCD TMED8 PLEKHO1 SPACA3 PLEKHA1 CRABP1 PCDH15 TAAR8 HOXD12 ARAF FAM43A CD302 MRPS28 FUT9 DAPK1 NOX3 PALMD POLR3GL CNIH2 NRIP3 PAG1
ERBB4 CCDC110 NAV3 OR4D1 LMO3 SCN1A MCOLN3 OPRM1 CFTR TFPI GCG LXN TYRP1 HHIP RALGPS2 TDRD1 KCNQ5 TEK CRISP3 SLIT2 CD36 HERC5 PGLYRP2 RIN2 RUNX1T1
IRAK3 KLHL13 BOC CNNM1 PROM1 CASQ1 KCTD12 HPGD SPARC DRD2 SYT13 WNK3 PAFAH2 CXCL10 RBP1 DAPK2 ATP6V1B1 DCC TYW2 VASH1 DMGDH SYCP1 BCAT1 KNG1 RNF144A
CDIPT ZNF416 PPP1R3C IGFBP4 NPR3 ARRDC3 EFCAB6 ZNF474 WARS1 WDR17 PRKG1 DELEC1 KIAA1328 SERPINB4 IL7 GCM1 IQGAP2 GUCY1B2 VCAN DNAI4 PELI2 TDO2 CPM TMEM176A PRKD1
RELL1 PRPF39 NPY5R IFI44 SSPN LRRC31 STEAP2 CST8 TNFSF10 NOVA1 SEMA6D RBM11 ADAMTS5 NRK ADGRL3 SELENOP ANKRD29 RGS7 FMO3 DNAJA4 POF1B COCH APCDD1 AMPH GPR87
TPCN1 TMT1B CALCRL CACNG1 NCAM2 STON1 ELOVL2 SCGN EDARADD BCL11A AGMAT CDR1 RTP4 IGFBP7 LIPF DTNA THTPA SEMA6A OASL CX3CL1 ABHD11 FBXO15 DSC3 AGR2 SLC7A8
DOP1A DZIP1 NECTIN3 IL20RA AR TOX PDE3B CLXN CFH NFASC PLAU TMTC1 CDH2 CREB3L1 VSNL1 SLC43A3

Gene list: BT20
Human, Caucasian, breast, carcinoma cell line. Morphology: epithelial-like; species: human, Caucasian female 74 years old; tissue: breast; tumor: carcinoma. (BRENDA Tissue and Enzyme Source Ontology, BTO_0001466)
